Relations of Homo sapiens FABP3 in MSigDB transcription factor motif sets, through Pathway Commons

FABP3 has its expression controlled by ARNT; ESRRA; MYC; MYOD1; NF1; TCF3.